# CIT

Organism: Homo sapiens
Source: Harmonizome dataset PhosphoSitePlus Substrates of Kinases
Set type: kinase
Association: substrate-kinase associations from low-throughput or high-throughput phosphoproteomics data
Measurement: association by data aggregation

citron rho-interacting serine/threonine kinase. This gene encodes a serine/threonine-protein kinase that functions in cell division. Together with the kinesin KIF14, this protein localizes to the central spindle and midbody, and functions to promote efficient cytokinesis. This protein is involved in central nervous system development. Polymorphisms in this gene are associated with bipolar disorder and risk for schizophrenia. Alternative splicing results in multiple transcript variants. [provided by RefSeq, Aug 2011] (NCBI Entrez Gene Database, 11113)

Genes (1):
- MYL9 (myosin light chain 9)

Link: http://www.ncbi.nlm.nih.gov/gene/11113
